# voltage-gated calcium channel activity involved SA node cell action potential (GO:0086059)

Organism: Homo sapiens
Source: miEAA, GO Annotations indirect mature

microRNAs (6):
hsa-miR-136-5p hsa-miR-3162-3p hsa-miR-4446-5p hsa-miR-4755-5p hsa-miR-5006-3p hsa-miR-6883-3p
